protein localization to lysosome
Homo sapiens, miEAA, miRPathDB GO Biological process mature

microRNAs (12):
- hsa-miR-15a-5p
- hsa-miR-15b-5p
- hsa-miR-16-5p
- hsa-miR-195-5p
- hsa-miR-21-5p
- hsa-miR-214-3p
- hsa-miR-3152-3p
- hsa-miR-365a-3p
- hsa-miR-424-5p
- hsa-miR-497-5p
- hsa-miR-625-3p
- hsa-miR-6838-5p
